# cardiac chamber formation

Organism: Homo sapiens
Source: Gene Ontology annotations
Aspect: biological process
Evidence codes: IEA electronic annotation; ISS sequence or structural similarity

The developmental process pertaining to the initial formation of a cardiac chamber from unspecified parts. A cardiac chamber is an enclosed cavity within the heart.

Genes annotated directly (3):
- NOTCH1 (notch receptor 1): involved in, ISS; IEA
- TBX20 (T-box transcription factor 20): involved in, ISS
- EDNRA (endothelin receptor type A): involved in, IEA

Further genes annotated to more specific terms (6):
HAND1, BMP2, HAND2, MEF2C, TBX5, MESP1

Identifier: GO:0003207
Synonyms: heart chamber formation
Parent terms: is a anatomical structure formation involved in morphogenesis; part of cardiac chamber morphogenesis
Child terms with annotated genes: cardiac atrium formation (2); cardiac ventricle formation (5)
